# ACCCGUA

Organism: Gallus gallus
Source: miEAA, miRBase Seed family mature

microRNAs (2):
gga-miR-100-5p, gga-miR-99a-5p
